Organism: Aspergillus nidulans FGSC A4
Source: Gene Ontology annotations
Aspect: biological process
Further genes annotated only to more specific terms: 317
Evidence codes: IEA electronic annotation

Genes annotated directly: involved in, IEA (7):
ANIA_06037, gfa1, ANIA_02638, ANIA_01744, ANIA_11038, ANIA_11146, hxkA

GO term: carbohydrate derivative metabolic process
The chemical reactions and pathways involving carbohydrate derivative.
Identifier: GO:1901135
Synonyms: carbohydrate derivative metabolism
Parent terms: is a metabolic process
Child terms with annotated genes: fructose 6-phosphate metabolic process (1); fructose 2,6-bisphosphate metabolic process (3); aminoglycan metabolic process (33); amino sugar metabolic process (38); pentose-phosphate shunt, oxidative branch (6); glycoprotein metabolic process (78); nucleoside metabolic process (48); nucleotide-sugar metabolic process (13); 2'-deoxyribonucleotide metabolic process (7); glycoside metabolic process (1); glyceraldehyde-3-phosphate metabolic process (7); ribose phosphate metabolic process (82); glucosinolate metabolic process (2); fructose 1,6-bisphosphate metabolic process (1); beta-D-galactose catabolic process via UDP-galactose, Leloir pathway (3); glucose 6-phosphate metabolic process (20); alditol phosphate metabolic process (5); carbohydrate derivative catabolic process (65); carbohydrate derivative biosynthetic process (195); liposaccharide metabolic process (37)
